Organism: Mus musculus
Source: Enrichr library MGI Mammalian Phenotype 2017
Set type: genes associated with a phenotype

Genes (21):
Galc, Myb, Tnfsf12, Jak3, Btk, Asxl1, Lepr, Mmp9, Il10, Runx1, Cebpa, Flt3l, Abcg1, Tnfsf13b, Egr1, Ldha, Ptprc, Nfil3, Nfatc2ip, Fas, Il2rg

Gene set: MP:0008246 abnormal leukocyte morphology
